aminoacyl-tRNA ligase activity
Aspergillus nidulans FGSC A4, Gene Ontology annotations

Catalysis of the formation of aminoacyl-tRNA from ATP, amino acid, and tRNA with the release of diphosphate and AMP.

Identifier: GO:0004812
Synonyms: aminoacyl-tRNA synthetase activity
Parent terms: is a ligase activity, forming carbon-oxygen bonds; is a catalytic activity, acting on a tRNA
Child terms with annotated genes: alanine-tRNA ligase activity (1); arginine-tRNA ligase activity (1); aspartate-tRNA ligase activity (3); asparagine-tRNA ligase activity (2); cysteine-tRNA ligase activity (1); glutamate-tRNA ligase activity (2); glutamine-tRNA ligase activity (1); glycine-tRNA ligase activity (1); histidine-tRNA ligase activity (1); isoleucine-tRNA ligase activity (2); leucine-tRNA ligase activity (2); lysine-tRNA ligase activity (2); methionine-tRNA ligase activity (2); phenylalanine-tRNA ligase activity (3); proline-tRNA ligase activity (1); serine-tRNA ligase activity (2); threonine-tRNA ligase activity (2); tryptophan-tRNA ligase activity (2); tyrosine-tRNA ligase activity (1); valine-tRNA ligase activity (1)
Aspect: molecular function
Evidence codes: IEA electronic annotation

Genes annotated directly: enables, IEA (33):
- ANIA_06526 (leucine--tRNA ligase NAM2)
- ANIA_00046 (histidine--tRNA ligase)
- ANIA_00057 (tyrosine--tRNA ligase TYS1)
- ANIA_01913 (lysine--tRNA ligase KRS1)
- ANIA_06488 (tryptophan--tRNA ligase MSW1)
- ANIA_00428 (putative lysyl-tRNA synthetase)
- ANIA_08800 (cysteine--tRNA ligase)
- ANIA_11110 (putative alanine--tRNA ligase)
- ala1
- ANIA_10353 (putative serine--tRNA ligase DIA4)
- ANIA_03824 (phenylalanine--tRNA ligase subunit alpha)
- ANIA_07479 (asparagine--tRNA ligase DED81)
- ANIA_00705 (isoleucine--tRNA ligase ILS1)
- ANIA_09157 (glutamine--tRNA ligase)
- ANIA_10393 (isoleucine--tRNA ligase ISM1)
- ANIA_06368 (arginine--tRNA ligase)
- ANIA_03073 (asparagine--tRNA ligase SLM5)
- ANIA_01710 (aspartate--tRNA ligase MSD1)
- ANIA_03865 (methionine--tRNA ligase MSM1)
- ANIA_02150 (proline--tRNA ligase)
- ANIA_11125 (glycine--tRNA ligase)
- ANIA_10475 (tryptophan--tRNA ligase WRS1)
- ANIA_03702 (leucine--tRNA ligase CDC60)
- ANIA_00936 (threonine--tRNA ligase MST1)
- ANIA_01380 (methionine--tRNA ligase MES1)
- ANIA_07361 (glutamate--tRNA ligase MSE1)
- erdS (aspartyl-tRNA synthetase, cytoplasmic)
- ANIA_08224 (glutamate--tRNA ligase GUS1)
- dps1 (aspartate--tRNA ligase dps1)
- ANIA_05662 (threonine--tRNA ligase THS1)
- ANIA_08867 (serine--tRNA ligase SES1)
- ANIA_10195 (valine--tRNA ligase)
- ANIA_06253 (phenylalanine--tRNA ligase)

Further genes annotated to more specific terms (1):
ANIA_04086
